Organism: Homo sapiens
Source: ChEA3 tissue library, innate immunity
Content: genes co-expressed with the factor in samples of this tissue

Co-expressed genes (300):
ZNHIT1, ZNF688, COMMD4, UBXN6, AC109486.1, MIA2, RP11-628J14.1, RP11-113I24.1, AC006509.7, GDPGP1, SCYL3, SLC13A5, RP11-324H7.1, NMD3, AC004386.4, U2AF1L4, CCNI2, KLB, RP11-93O17.2, EEF1A1P31, EYA1, SIX3, SPATA17, RP11-354K4.1, ETFBKMT,
RP11-24B13.2, CTD-2062F14.2, PSPN, RP11-229P13.2, NAALADL2, DCD, GJD2, PCDHA5, TIPE1, CDH19, SPP2, GEMIN6, MIX23, SHH, UBE2D4, EXPH5, PLAG1, RIT1, ZDHHC14, SHOX, ZSWIM1, FGF8, RPS3AP46, SLC24A2, KB-1980E6.2,
OR9Q1, ARHGEF26, PCDHB1, SLC4A1, RP11-38O23.4, CPEB1, COG8, RP5-928E24.4, COMP, ERBB3, ZNF333, VSIG10, SLC3A1, SHISA2, HEPACAM, HNRNPA1P54, CNDP1, CHST12, NEUROD1, PLD5, MAB21L3, RP11-350O14.18, COL8A1, SKINT1L, ARID5B,
CYP2C9, FAM107A, MRPS23, SLC4A5, H4C15, AC009060.1, MTND1P23, RBM22P2, KAT7, CDIN1, CLDN11, Z97634.3, ANKS1B, RP11-503N18.5, MARVELD3, MROH7, ZNF280B, SAG, GOLGA6L2, TRIML2, PIGR, RAD54L2, POLR1C, ALG14, SVBP,
CCBE1, AC073065.3, PGBD4, MTHFD2P1, ZNF285, KLHL30, DPP6, RP5-994D16.11, RP11-325O24.5, FANCD2, CCDC170, COL28A1, HERC2P8, TSLIG1, REXO1L1P, SLC9A4, AC008565.1, GOLGA6L22, MARCKSL1P2, CRPPA, ACOT11, H2BC26, HERC2P5, TRIM41, TOGARAM2,
DIP2C-AS1, RP11-629F19.1, ZBTB25, SLC60A2P1, MECOM, SCN2B, PKP2, ARID3A, SCRG1, TECR, GPR35, ANK3, RP11-451G4.2, CTD-2521M24.4, CAPS, PIGB, SRGAP1, PLA2R1, BTBD9, HNRNPL, MGAT4C, HOXB13, AC156455.2, CHST6, MC2R,
BORCS8, NADSYN1, CEP41, CDC27P1, PDZD7, ZNF99, ZNF546, GYG2P1, PRRT2, SLC35G5, RP11-814E24.1, CIBAR1P2, RIC8B, RHD, SLC26A4, WDR43, LIPH, KDELR1, KCNA7, RPS6KA5, PGM5P2, PPIAL4G, MOGAT3, OR8I1P, GLIPR1L2,
NHERF2, GCNT3, A1BG, PPM1N, MUC6, FFAR2, AC008132.13, GSTO2, RNF215, AL023875.1, GRAMD4P3, HLA-V, L2HGDH, MYLK3, GANC, RP11-154D6.2, GPLD1, MS4A2, OSBPL6, RNF152, FEM1A, DDX51, GALNT9, LETM1, TCF21,
GSDMB, NUDT6, ZNF835, NFS1, RP11-10O17.1, SPINK9, KCNB1, IRAK1BP1, KSR2, RP11-358L22.2, TRIM72, ATAD3C, POTEC, TMEM144, ANXA8L1, DLGAP2, IGSF9, RP11-307A17.2, TMEM184A, CFAP74, PPM1K, LRRC74BNL, RGS12, RP11-484L7.1, RP11-44D5.1,
INO80C, FRK, DEPDC4, NKAP, GUSBP3, NPFFR1, TRPM4, ZC3H8, OPRM1, FAM238A, KIR3DX1, CLN5, FAM124A, FIS1, SELENOO, ZNF268, KLRD1, METTL8, ASB8, CCDC127, TMEM220, ZYG11A, VDAC1P8, SACK1F, SAP25,
MGA, PDE10A, TMEM212, CACNA1D, PIWIL3, RP11-192H23.4, TRIM59, AGXT2, UBTFL9, METTL21A, RP11-290O12.1, FHIP2B, LASP1NB, SHISA9, FZD5, SLC30A7, GOLGA6L6, ZNF527, CCDC122, CYP3A5, SULT1B1, CA5A, SENP5, ADAM32, RP11-492I2.1,
FBXL18, RPSAP48, MYOG, RPS6KB2, RP11-578F21.4, EFCAB11, CT45A8, CCDC32, CCDC169, MINAR2, PCBD2, OLA1P2, BPNT1, WFDC1, LYPD5, HAS2, FAM221A, FAM197Y8, CMB9-22P13.1, ZNF26, PCSK5, DNAJC22, KCNE4, AFG2A, TBC1D8B

Transcription factor: USF1 (upstream transcription factor 1)
